synapse assembly
Homo sapiens, miEAA, miRPathDB GO Biological process mature

microRNAs (3):
hsa-miR-214-3p hsa-miR-3659 hsa-miR-451a
